Organism: Xenopus laevis
Source: Gene Ontology annotations
Aspect: molecular function
Evidence codes: ISS sequence or structural similarity

Genes annotated directly (2):
- topbp1.L (DNA topoisomerase II binding protein 1 L homeolog): enables, ISS
- nbn.L (nibrin L homeolog): enables, ISS

Further genes annotated to more specific terms (18):
- baz2a.L (bromodomain adjacent to zinc finger domain 2A L homeolog)
- brd9.L (bromodomain containing 9 L homeolog)
- dnmt1.L (DNA methyltransferase 1 L homeolog)
- dnmt1.S (DNA methyltransferase 1 S homeolog)
- fmr1.L (fragile X messenger ribonucleoprotein 1 L homeolog)
- fmr1.S (fragile X messenger ribonucleoprotein 1 S homeolog)
- lrwd1.L (leucine-rich repeats and WD repeat domain containing 1 L homeolog)
- mbtd1.L (mbt domain containing 1 L homeolog)
- pwwp2a.S (PWWP domain containing 2A S homeolog)
- rag2.S (recombination activating gene 2 S homeolog)
- setdb1.L (SET domain bifurcated 1 L homeolog)
- suv39h1.L (suppressor of variegation 3-9 homolog 1 L homeolog)
- tdrd3.L (tudor domain containing 3 L homeolog)
- tp53bp1.L (tumor protein p53 binding protein 1 L homeolog)
- uhrf1.S (ubiquitin-like with PHD and ring finger domains 1 S homeolog)
- zmynd11.L (zinc finger MYND-type containing 11 L homeolog)
- zmynd11.S (zinc finger MYND-type containing 11 S homeolog)
- zmynd8.S (zinc finger, MYND-type containing 8 S homeolog)

GO term: chromatin-protein adaptor activity
An adaptor activity that brings together a protein and a region of the chromatin, such as a nucleosome, to establish or maintain the chromatin localization of the protein, or the complex to which it belongs.
Identifier: GO:0140463
Synonyms: chromatin adaptor; chromatin adaptor activity; chromatin receptor; chromatin-protein adaptor; protein-chromatin adaptor activity
Parent terms: is a protein-macromolecule adaptor activity
Child terms with annotated genes: histone reader activity (18)
